# RNA polymerase III core binding

Organism: Xenopus tropicalis
Source: Gene Ontology annotations
Aspect: molecular function
Evidence codes: IBA biological aspect of ancestor

Binding to an RNA polymerase III core enzyme, a multisubunit eukaryotic nuclear RNA polymerase typically composed of seventeen subunits.

Genes annotated directly (1):
- maf1 (MAF1 homolog, negative regulator of RNA polymerase III): enables, IBA

Identifier: GO:0000994
Parent terms: is a RNA polymerase core enzyme binding
